Organism: Homo sapiens
Source: Enrichr library DisGeNET
Set type: genes associated with a disease
Resource: https://www.disgenet.org

Genes (21):
CYP17A1, ERVK-11, CPS1, RBM45, MST1, TECTA, ERVK-19, TMPRSS13, HLA-DRB1, ESR1, IL10, CCR5, CYP11A1, HLA-A, APOE, MBL2, CCR2, LMLN, TRPV1, GAL, MSMB

Set: Herpes zoster disease
